# very-low-density lipoprotein particle remodeling

Organism: Sus scrofa
Source: Gene Ontology annotations
Aspect: biological process
Evidence codes: IBA biological aspect of ancestor; IEA electronic annotation

The acquisition, loss or modification of a protein or lipid within a very-low-density lipoprotein particle, including the hydrolysis of triglyceride by hepatic lipase or lipoprotein lipase and the subsequent loss of free fatty acid.

Genes annotated directly (1):
- LPL (lipoprotein lipase): involved in, IBA; IEA

Genes annotated directly: involved in, IEA (5):
- LCAT (lecithin-cholesterol acyltransferase)
- APOA4 (apolipoprotein A4)
- APOH (apolipoprotein H)
- LIPC (lipase C, hepatic type)
- APOE (apolipoprotein E)

Identifier: GO:0034372
Synonyms: VDL remodeling; VDL remodelling; very-low-density lipoprotein particle remodelling
Parent terms: is a triglyceride-rich lipoprotein particle remodeling
